microRNA set: hemoglobin metabolic process (GO:0020027)
Species: Mus musculus
Database: miEAA, GO Annotations indirect mature

microRNAs (47):
- mmu-let-7b-5p
- mmu-miR-101c
- mmu-miR-10a-5p
- mmu-miR-10b-5p
- mmu-miR-1195
- mmu-miR-1199-5p
- mmu-miR-1896
- mmu-miR-1931
- mmu-miR-19a-3p
- mmu-miR-19b-3p
- mmu-miR-290a-5p
- mmu-miR-292a-5p
- mmu-miR-297a-5p
- mmu-miR-298-5p
- mmu-miR-3089-5p
- mmu-miR-339-5p
- mmu-miR-344d-3p
- mmu-miR-344e-3p
- mmu-miR-34a-5p
- mmu-miR-34b-5p
- mmu-miR-34c-5p
- mmu-miR-363-5p
- mmu-miR-369-3p
- mmu-miR-374b-5p
- mmu-miR-376c-3p
- mmu-miR-410-3p
- mmu-miR-449a-5p
- mmu-miR-449b
- mmu-miR-449c-5p
- mmu-miR-466d-5p
- mmu-miR-466f-3p
- mmu-miR-466h-5p
- mmu-miR-466i-5p
- mmu-miR-466j
- mmu-miR-466k
- mmu-miR-466l-5p
- mmu-miR-466m-5p
- mmu-miR-466n-5p
- mmu-miR-467f
- mmu-miR-505-5p
- mmu-miR-546
- mmu-miR-669m-5p
- mmu-miR-679-3p
- mmu-miR-706
- mmu-miR-709
- mmu-miR-758-3p
- mmu-miR-875-3p
